Gene set: DNA-binding domain
Species: Homo sapiens
Database: Harmonizome dataset InterPro Predicted Protein Domain Annotations
Link: https://www.ebi.ac.uk/interpro/entry/IPR016177
Set type: protein domain
Association: protein-protein domain associations by sequence similarity to domain signatures
Measurement: association by computational motif search

Genes (11):
- MBD6 (methyl-CpG binding domain protein 6)
- SETDB1 (SET domain bifurcated histone lysine methyltransferase 1)
- MBD4 (methyl-CpG binding domain 4, DNA glycosylase)
- MBD3 (methyl-CpG binding domain protein 3)
- MECP2 (methyl-CpG binding protein 2)
- SETDB2 (SET domain bifurcated histone lysine methyltransferase 2)
- MBD1 (methyl-CpG binding domain protein 1)
- BAZ2B (bromodomain adjacent to zinc finger domain 2B)
- BAZ2A (bromodomain adjacent to zinc finger domain 2A)
- MBD5 (methyl-CpG binding domain protein 5)
- MBD2 (methyl-CpG binding domain protein 2)
